GO term: negative regulation of stem cell differentiation
Species: Danio rerio
Database: Gene Ontology annotations
Description: Any process that stops, prevents or reduces the frequency, rate or extent of stem cell differentiation.
Identifier: GO:2000737
Parent terms: is a negative regulation of cell differentiation; is a regulation of stem cell differentiation
Regulates: negatively regulates stem cell differentiation
Child terms with annotated genes: negative regulation of cardioblast differentiation (1); negative regulation of hematopoietic stem cell differentiation (1)
Aspect: biological process
Evidence codes: ISS sequence or structural similarity

Genes annotated directly (1):
- ythdf2 (YTH N6-methyladenosine RNA binding protein F2): involved in, ISS

Further genes annotated to more specific terms (2):
npas4l, irf7
